iModulon: 46 iModulon
Species: Methylotuvimicrobium buryatense 5GB1
Database: iModulonDB, dataset modulome
Category: Uncharacterized
Method: independent component analysis of an RNA expression compendium
Expression variance explained: 0.38%

Member genes:
- EQU24_RS01150: hypothetical protein
- umuD (EQU24_RS01175): translesion error-prone DNA polymerase V autoproteolytic subunit [Transcription]
- EQU24_RS01555: hypothetical protein
- EQU24_RS02995: hypothetical protein
- EQU24_RS03455: hypothetical protein
- EQU24_RS06205: hypothetical protein
- EQU24_RS10680: IS4 family transposase [Replication, recombination and repair]
- EQU24_RS19655: IS66 family transposase [Replication, recombination and repair]
- EQU24_RS20770: hypothetical protein
